# uracil degradation

Organism: Homo sapiens
Source: HumanCyc, ConsensusPathDB

Genes (3):
- DPYD (dihydropyrimidine dehydrogenase)
- DPYS (dihydropyrimidinase)
- UPB1 (beta-ureidopropionase 1)
